Ionocyte cell, Lung
Homo sapiens, CellMarker 2.0

Cell Ontology: CL:0005006
Papers: A single-cell atlas of the airway epithelium reveals the CFTR-rich pulmonary ionocyte. Nature 2018 (PMID 30069046)
Tissue: Lung
Condition: normal

Marker genes (307):
- RCAN2 (regulator of calcineurin 2): single-cell sequencing (PMID 30069046)
- ITPKB: single-cell sequencing (PMID 30069046)
- SEC23B: single-cell sequencing (PMID 30069046)
- CELF2: single-cell sequencing (PMID 30069046)
- FRYL: single-cell sequencing (PMID 30069046)
- CBR3: single-cell sequencing (PMID 30069046)
- NGFR: single-cell sequencing (PMID 30069046)
- POSTN: single-cell sequencing (PMID 30069046)
- KCNMA1: single-cell sequencing (PMID 30069046)
- NEURL1 (neuralized E3 ubiquitin protein ligase 1): single-cell sequencing (PMID 30069046)
- ITPR2: single-cell sequencing (PMID 30069046)
- DDAH2: single-cell sequencing (PMID 30069046)
- NCKAP5: single-cell sequencing (PMID 30069046)
- TPM1: single-cell sequencing (PMID 30069046)
- PPP2CA: single-cell sequencing (PMID 30069046)
- GAREM1: reported as GAREM; single-cell sequencing (PMID 30069046)
- AKR1B1: single-cell sequencing (PMID 30069046)
- TBC1D2B: single-cell sequencing (PMID 30069046)
- USP53: single-cell sequencing (PMID 30069046)
- RPS6KC1: single-cell sequencing (PMID 30069046)
- MAOA: single-cell sequencing (PMID 30069046)
- SAV1: single-cell sequencing (PMID 30069046)
- DHRS7: single-cell sequencing (PMID 30069046)
- RTL6: reported as LDOC1L; single-cell sequencing (PMID 30069046)
- TGFBR2: single-cell sequencing (PMID 30069046)
- SDC2 (syndecan 2): single-cell sequencing (PMID 30069046)
- SLC9A7: single-cell sequencing (PMID 30069046)
- LIMA1: single-cell sequencing (PMID 30069046)
- LGR4: single-cell sequencing (PMID 30069046)
- MRFAP1L1: single-cell sequencing (PMID 30069046)
- ATP6V1C2: single-cell sequencing (PMID 30069046)
- ATP6V0A4: single-cell sequencing (PMID 30069046)
- TBC1D1: single-cell sequencing (PMID 30069046)
- MRPL34 (mitochondrial ribosomal protein L34): single-cell sequencing (PMID 30069046)
- SNTB1: single-cell sequencing (PMID 30069046)
- ANKRD9: single-cell sequencing (PMID 30069046)
- PSEN2: single-cell sequencing (PMID 30069046)
- QSOX1 (quiescin sulfhydryl oxidase 1): single-cell sequencing (PMID 30069046)
- KRT8: single-cell sequencing (PMID 30069046)
- PLCB4: single-cell sequencing (PMID 30069046)
- PHB1: single-cell sequencing (PMID 30069046)
- H3-3B: reported as H3F3B; single-cell sequencing (PMID 30069046)
- CYP51A1: single-cell sequencing (PMID 30069046)
- FAM120AOS: single-cell sequencing (PMID 30069046)
- TWSG1: single-cell sequencing (PMID 30069046)
- EPCAM: single-cell sequencing (PMID 30069046)
- ATP7A: single-cell sequencing (PMID 30069046)
- DUSP6: single-cell sequencing (PMID 30069046)
- KRT80: single-cell sequencing (PMID 30069046)
- ARL6IP5 (ARF like GTPase 6 interacting protein 5): single-cell sequencing (PMID 30069046)
- EIF2AK3: single-cell sequencing (PMID 30069046)
- ATP6V1B1: single-cell sequencing (PMID 30069046)
- SERTAD4-AS1: single-cell sequencing (PMID 30069046)
- PDK3: single-cell sequencing (PMID 30069046)
- KLC1: single-cell sequencing (PMID 30069046)
- INPPL1 (inositol polyphosphate phosphatase like 1): single-cell sequencing (PMID 30069046)
- PLCG2: single-cell sequencing (PMID 30069046)
- PRDM4: single-cell sequencing (PMID 30069046)
- LBH: single-cell sequencing (PMID 30069046)
- TRIM47: single-cell sequencing (PMID 30069046)
- COX7B: single-cell sequencing (PMID 30069046)
- UST (uronyl 2-sulfotransferase): single-cell sequencing (PMID 30069046)
- ACVR1: single-cell sequencing (PMID 30069046)
- METTL13: single-cell sequencing (PMID 30069046)
- CAMK2B: single-cell sequencing (PMID 30069046)
- CCNJL: single-cell sequencing (PMID 30069046)
- ATP6V1A: single-cell sequencing (PMID 30069046)
- PALM2AKAP2: reported as AKAP2, PALM2-AKAP2; single-cell sequencing (PMID 30069046)
- RET: single-cell sequencing (PMID 30069046)
- MYO6: single-cell sequencing (PMID 30069046)
- NDST1: single-cell sequencing (PMID 30069046)
- GRPEL2: single-cell sequencing (PMID 30069046)
- TMEM61: single-cell sequencing (PMID 30069046)
- KLHL23: single-cell sequencing (PMID 30069046)
- ARL4A: single-cell sequencing (PMID 30069046)
- TRIM8: single-cell sequencing (PMID 30069046)
- PPP2R3A: single-cell sequencing (PMID 30069046)
- RBMXL1: single-cell sequencing (PMID 30069046)
- KRT18: single-cell sequencing (PMID 30069046)
- EIF4E2: single-cell sequencing (PMID 30069046)
- SH3GLB1: single-cell sequencing (PMID 30069046)
- SLC14A1: single-cell sequencing (PMID 30069046)
- RECQL: single-cell sequencing (PMID 30069046)
- VGLL4: single-cell sequencing (PMID 30069046)
- RAD51C: single-cell sequencing (PMID 30069046)
- RGMA: single-cell sequencing (PMID 30069046)
- CMAHP (cytidine monophospho-N-acetylneuraminic acid hydroxylase, pseudogene): single-cell sequencing (PMID 30069046)
- PLEKHF2: single-cell sequencing (PMID 30069046)
- VBP1: single-cell sequencing (PMID 30069046)
- BRPF1: single-cell sequencing (PMID 30069046)
- AGPAT2: single-cell sequencing (PMID 30069046)
- VPS50: reported as CCDC132; single-cell sequencing (PMID 30069046)
- PYGB: single-cell sequencing (PMID 30069046)
- SLC2A12: single-cell sequencing (PMID 30069046)
- LEF1: single-cell sequencing (PMID 30069046)
- SMOC1: single-cell sequencing (PMID 30069046)
- FASTKD2: single-cell sequencing (PMID 30069046)
- NUDT16L1: single-cell sequencing (PMID 30069046)
- C11orf68: single-cell sequencing (PMID 30069046)
- BSND: single-cell sequencing (PMID 30069046)
- PTK2: single-cell sequencing (PMID 30069046)
- ATL2: single-cell sequencing (PMID 30069046)
- ACADS: single-cell sequencing (PMID 30069046)
- ZNF704: single-cell sequencing (PMID 30069046)
- BPIFA2: single-cell sequencing (PMID 30069046)
- C1D (C1D nuclear receptor corepressor): single-cell sequencing (PMID 30069046)
- TMEM51: single-cell sequencing (PMID 30069046)
- PYGO2: single-cell sequencing (PMID 30069046)
- DOCK4: single-cell sequencing (PMID 30069046)
- SLC12A2 (solute carrier family 12 member 2): single-cell sequencing (PMID 30069046)
- ACSL1: single-cell sequencing (PMID 30069046)
- CDA: single-cell sequencing (PMID 30069046)
- PTAFR: single-cell sequencing (PMID 30069046)
- FXYD6: single-cell sequencing (PMID 30069046)
- PDE1C: single-cell sequencing (PMID 30069046)
- BIK (BCL2 interacting killer): single-cell sequencing (PMID 30069046)
- CD164: single-cell sequencing (PMID 30069046)
- KIDINS220: single-cell sequencing (PMID 30069046)
- TFG (trafficking from ER to golgi regulator): single-cell sequencing (PMID 30069046)
- FOXP1: single-cell sequencing (PMID 30069046)
- ANK2: single-cell sequencing (PMID 30069046)
- STAP1: single-cell sequencing (PMID 30069046)
- GYG1: single-cell sequencing (PMID 30069046)
- ADGRF5 (adhesion G protein-coupled receptor F5): reported as GPR116; single-cell sequencing (PMID 30069046)
- ST14: single-cell sequencing (PMID 30069046)
- ETS1: single-cell sequencing (PMID 30069046)
- TBC1D14: single-cell sequencing (PMID 30069046)
- FAM114A1: single-cell sequencing (PMID 30069046)
- SHTN1 (shootin 1): reported as KIAA1598; single-cell sequencing (PMID 30069046)
- CCDC85C: single-cell sequencing (PMID 30069046)
- SLC35F3: single-cell sequencing (PMID 30069046)
- VEGFB: single-cell sequencing (PMID 30069046)
- NCALD: single-cell sequencing (PMID 30069046)
- LRRC42: single-cell sequencing (PMID 30069046)
- NT5DC3: single-cell sequencing (PMID 30069046)
- TMSB4X: single-cell sequencing (PMID 30069046)
- SMARCB1: single-cell sequencing (PMID 30069046)
- DMRT2: single-cell sequencing (PMID 30069046)
- ATP6V1F: single-cell sequencing (PMID 30069046)
- RAB37: single-cell sequencing (PMID 30069046)
- FAM43A: single-cell sequencing (PMID 30069046)
- JADE1: single-cell sequencing (PMID 30069046)
- MCRIP2: reported as FAM195A; single-cell sequencing (PMID 30069046)
- SCNN1B (sodium channel epithelial 1 subunit beta): single-cell sequencing (PMID 30069046)
- CALML3: single-cell sequencing (PMID 30069046)
- MEF2D: single-cell sequencing (PMID 30069046)
- ZDHHC3: single-cell sequencing (PMID 30069046)
- IGF1: single-cell sequencing (PMID 30069046)
- PPP1R12B: single-cell sequencing (PMID 30069046)
- FAM174B: single-cell sequencing (PMID 30069046)
- GADD45G: single-cell sequencing (PMID 30069046)
- TMEM160: single-cell sequencing (PMID 30069046)
- PLEKHG3: single-cell sequencing (PMID 30069046)
- MTHFD1L: single-cell sequencing (PMID 30069046)
- UBE2MP1: single-cell sequencing (PMID 30069046)
- KHDRBS3: single-cell sequencing (PMID 30069046)
- USF2: single-cell sequencing (PMID 30069046)
- RARRES2: single-cell sequencing (PMID 30069046)
- RALA: single-cell sequencing (PMID 30069046)
- MGAT5: single-cell sequencing (PMID 30069046)
- UNC5B-AS1: single-cell sequencing (PMID 30069046)
- ATP6V0B (ATPase H+ transporting V0 subunit b): single-cell sequencing (PMID 30069046)
- SUCLG1: single-cell sequencing (PMID 30069046)
- COX5B: single-cell sequencing (PMID 30069046)
- SHISA2: single-cell sequencing (PMID 30069046)
- TMPRSS13: single-cell sequencing (PMID 30069046)
- TMPRSS11E: single-cell sequencing (PMID 30069046)
- TMUB1: single-cell sequencing (PMID 30069046)
- ZNF493: single-cell sequencing (PMID 30069046)
- NRIP3: single-cell sequencing (PMID 30069046)
- ZNF410: single-cell sequencing (PMID 30069046)
- HDAC4: single-cell sequencing (PMID 30069046)
- TMTC3: single-cell sequencing (PMID 30069046)
- RNF34: single-cell sequencing (PMID 30069046)
- IRF2BPL: single-cell sequencing (PMID 30069046)
- TFCP2L1: single-cell sequencing (PMID 30069046)
- APP: single-cell sequencing (PMID 30069046)
- PXDN: single-cell sequencing (PMID 30069046)
- SP110: single-cell sequencing (PMID 30069046)
- YTHDC1: single-cell sequencing (PMID 30069046)
- CDKN1B: single-cell sequencing (PMID 30069046)
- IMPA2: single-cell sequencing (PMID 30069046)
- TBC1D4: single-cell sequencing (PMID 30069046)
- ANGEL2: single-cell sequencing (PMID 30069046)
- CLGN: single-cell sequencing (PMID 30069046)
- FOXI1: single-cell sequencing (PMID 30069046)
- RTL8A: reported as FAM127B; single-cell sequencing (PMID 30069046)
- SCARB2: single-cell sequencing (PMID 30069046)
- ID3 (inhibitor of DNA binding 3): single-cell sequencing (PMID 30069046)
- BLTP3B: single-cell sequencing (PMID 30069046)
- MAF: single-cell sequencing (PMID 30069046)
- CGNL1 (cingulin like 1): single-cell sequencing (PMID 30069046)
- EFHD1: single-cell sequencing (PMID 30069046)
- CORO7: single-cell sequencing (PMID 30069046)
- JAM3: single-cell sequencing (PMID 30069046)
- CHST15: single-cell sequencing (PMID 30069046)
- AKIP1: single-cell sequencing (PMID 30069046)
- PLXDC2: single-cell sequencing (PMID 30069046)
- INO80 (INO80 complex ATPase subunit): single-cell sequencing (PMID 30069046)
- MRPS26: single-cell sequencing (PMID 30069046)
- AKAP7: single-cell sequencing (PMID 30069046)
- PSD3: single-cell sequencing (PMID 30069046)
- H1-0: reported as H1F0; single-cell sequencing (PMID 30069046)
- SEMA3C: single-cell sequencing (PMID 30069046)
- NIPSNAP2: reported as GBAS; single-cell sequencing (PMID 30069046)
- PHF23: single-cell sequencing (PMID 30069046)
- CEP20: reported as FOPNL; single-cell sequencing (PMID 30069046)
- RFK (riboflavin kinase): single-cell sequencing (PMID 30069046)
- ATP11A: single-cell sequencing (PMID 30069046)
- PKIB: single-cell sequencing (PMID 30069046)
- FAM89B: single-cell sequencing (PMID 30069046)
- KCNH1 (potassium voltage-gated channel subfamily H member 1): single-cell sequencing (PMID 30069046)
- HILPDA: single-cell sequencing (PMID 30069046)
- SC5D: single-cell sequencing (PMID 30069046)
- ID4: single-cell sequencing (PMID 30069046)
- SLC29A1: single-cell sequencing (PMID 30069046)
- CLCN3: single-cell sequencing (PMID 30069046)
- PRKAG2: single-cell sequencing (PMID 30069046)
- SCG2: single-cell sequencing (PMID 30069046)
- CFTR: single-cell sequencing (PMID 30069046)
- BMF: single-cell sequencing (PMID 30069046)
- KRT7: single-cell sequencing (PMID 30069046)
- ATP6V1G3: single-cell sequencing (PMID 30069046)
- CLCNKA: single-cell sequencing (PMID 30069046)
- BCR: single-cell sequencing (PMID 30069046)
- LINC01187: single-cell sequencing (PMID 30069046)
- UBXN2B: single-cell sequencing (PMID 30069046)
- SMAP1: single-cell sequencing (PMID 30069046)
- SYT7: single-cell sequencing (PMID 30069046)
- GLIDR: single-cell sequencing (PMID 30069046)
- DARS1: reported as DARS; single-cell sequencing (PMID 30069046)
- C9orf152: single-cell sequencing (PMID 30069046)
- COXFA4: single-cell sequencing (PMID 30069046)
- SVIL: single-cell sequencing (PMID 30069046)
- SULT1C2: single-cell sequencing (PMID 30069046)
- EIPR1: reported as TSSC1; single-cell sequencing (PMID 30069046)
- ATP1A1: single-cell sequencing (PMID 30069046)
- PI4KB (phosphatidylinositol 4-kinase beta): single-cell sequencing (PMID 30069046)
- ANKRD6: single-cell sequencing (PMID 30069046)
- CSPG5: single-cell sequencing (PMID 30069046)
- IGFBP5: single-cell sequencing (PMID 30069046)
- ITPRID2: reported as SSFA2; single-cell sequencing (PMID 30069046)
- DOCK6: single-cell sequencing (PMID 30069046)
- DOCK11: single-cell sequencing (PMID 30069046)
- APLP2: single-cell sequencing (PMID 30069046)
- PPARGC1A: single-cell sequencing (PMID 30069046)
- ACP1: single-cell sequencing (PMID 30069046)
- ATP6V0D2: single-cell sequencing (PMID 30069046)
- CCDC107: single-cell sequencing (PMID 30069046)
- GABARAPL1: single-cell sequencing (PMID 30069046)
- ATP6V0CP3 (ATPase H+ transporting V0 subunit c pseudogene 3): single-cell sequencing (PMID 30069046)
- SEC11C: single-cell sequencing (PMID 30069046)
- MIEF1: single-cell sequencing (PMID 30069046)
- BFAR: single-cell sequencing (PMID 30069046)
- THBS1: single-cell sequencing (PMID 30069046)
- PPP1R18: single-cell sequencing (PMID 30069046)
- FBXO32: single-cell sequencing (PMID 30069046)
- MPC1: single-cell sequencing (PMID 30069046)
- STAC2: single-cell sequencing (PMID 30069046)
- NT5C: single-cell sequencing (PMID 30069046)
- GPD1L: single-cell sequencing (PMID 30069046)
- AMACR: single-cell sequencing (PMID 30069046)
- C1QTNF3-AMACR: single-cell sequencing (PMID 30069046)
- ADM: single-cell sequencing (PMID 30069046)
- TPD52: single-cell sequencing (PMID 30069046)
- PTGFRN (prostaglandin F2 receptor inhibitor): single-cell sequencing (PMID 30069046)
- COX6B2 (cytochrome c oxidase subunit 6B2): single-cell sequencing (PMID 30069046)
- BCL2: single-cell sequencing (PMID 30069046)
- CA12 (carbonic anhydrase 12): single-cell sequencing (PMID 30069046)
- HPCAL1: single-cell sequencing (PMID 30069046)
- SIRT2: single-cell sequencing (PMID 30069046)
- CLCNKB: single-cell sequencing (PMID 30069046)
- AXIN1: single-cell sequencing (PMID 30069046)
- LTBP2: single-cell sequencing (PMID 30069046)
- MAN2A1: single-cell sequencing (PMID 30069046)
- SLC25A23: single-cell sequencing (PMID 30069046)
- GOLM1: single-cell sequencing (PMID 30069046)
- PRPF38A (pre-mRNA processing factor 38A): single-cell sequencing (PMID 30069046)
- HEPACAM2: single-cell sequencing (PMID 30069046)
- TSPAN14: single-cell sequencing (PMID 30069046)
- FXYD6-FXYD2: single-cell sequencing (PMID 30069046)
- GNA11: single-cell sequencing (PMID 30069046)
- BCOR: single-cell sequencing (PMID 30069046)
- NEDD4L: single-cell sequencing (PMID 30069046)
- TFPI: single-cell sequencing (PMID 30069046)
- PCBP4: single-cell sequencing (PMID 30069046)
- IQGAP2: single-cell sequencing (PMID 30069046)
- ATP6V0C: single-cell sequencing (PMID 30069046)
- REPIN1: single-cell sequencing (PMID 30069046)
- MIMS2: single-cell sequencing (PMID 30069046)
- GPR160 (G protein-coupled receptor 160): single-cell sequencing (PMID 30069046)
- PHOSPHO2-KLHL23: single-cell sequencing (PMID 30069046)
- RRM2B: single-cell sequencing (PMID 30069046)
- ASCL3: single-cell sequencing (PMID 30069046)
- AIFM1: single-cell sequencing (PMID 30069046)
- TBC1D9: single-cell sequencing (PMID 30069046)
- AKIRIN1: single-cell sequencing (PMID 30069046)
- RERG: single-cell sequencing (PMID 30069046)
- WDR1: single-cell sequencing (PMID 30069046)
- TGFB3: single-cell sequencing (PMID 30069046)
- CNN3: single-cell sequencing (PMID 30069046)
- OSBPL1A: single-cell sequencing (PMID 30069046)
- WLS: single-cell sequencing (PMID 30069046)
- MEGF9: single-cell sequencing (PMID 30069046)
- FXYD2: single-cell sequencing (PMID 30069046)
- CD9: single-cell sequencing (PMID 30069046)
- GPRC5B: single-cell sequencing (PMID 30069046)
